microRNA set: RP4-781K5.2
Species: Homo sapiens
Database: miEAA, NPInter mature

microRNAs (24):
hsa-miR-488-3p hsa-miR-4770 hsa-miR-6893-3p hsa-miR-362-5p hsa-miR-1197 hsa-miR-519d-3p hsa-miR-204-3p hsa-miR-212-5p hsa-miR-93-3p hsa-miR-106b-3p hsa-miR-6088 hsa-miR-151a-3p hsa-miR-218-1-3p hsa-miR-370-3p hsa-miR-20b-3p hsa-miR-152-3p hsa-miR-143-3p hsa-miR-132-3p hsa-miR-665 hsa-miR-106a-3p hsa-miR-500b-5p hsa-miR-526b-3p hsa-miR-1249-3p hsa-miR-211-3p
